GO term: BRCA1-B complex
Species: Aspergillus nidulans FGSC A4
Database: Gene Ontology annotations
Description: A protein complex that contains the BRCA1-BARD1 heterodimer, BACH1 and TopBP1, and binds to DNA during S phase at DNA damage sites.
Identifier: GO:0070532
Parent terms: is a nuclear protein-containing complex
Aspect: cellular component
Evidence codes: IBA biological aspect of ancestor

Genes annotated directly (1):
- ANIA_06896 (BRCT domain protein): part of, IBA
